mitochondrial translational elongation
Saccharomyces cerevisiae S288C, Gene Ontology annotations

The successive addition of amino acid residues to a nascent polypeptide chain during protein biosynthesis in a mitochondrion.

Identifier: GO:0070125
Synonyms: mitochondrial translation elongation
Parent terms: is a translational elongation; part of mitochondrial translation
Aspect: biological process
Evidence codes: IBA biological aspect of ancestor; IC inferred by curator; IDA direct assay; IEA electronic annotation; IGI genetic interaction; IMP mutant phenotype; ISA sequence alignment

Genes annotated directly (26):
- tC(GCA)Q (tRNA-Cys): involved in, IC PMID:9023104
- MSS116 (ATP-dependent RNA helicase): involved in, IDA PMID:28520979
- tR(UCU)Q1 (tRNA-Arg): involved in, IC PMID:9023104
- tS(UGA)Q2 (tRNA-Ser): involved in, IC PMID:9023104
- tG(UCC)Q (tRNA-Gly): involved in, IC PMID:9023104
- tT(UGU)Q1 (tRNA-Thr): involved in, IC PMID:375006
- tK(UUU)Q (tRNA-Lys): involved in, IC PMID:9023104
- TUF1 (translation elongation factor Tu): involved in, IMP PMID:3905388; IBA; IEA
- tF(GAA)Q (tRNA-Phe): involved in, IC PMID:9023104
- tM(CAU)Q2 (tRNA-Met): involved in, IC PMID:9023104
- tN(GUU)Q (tRNA-Asn): involved in, IC PMID:9023104
- tY(GUA)Q (tRNA-Tyr): involved in, IC PMID:9023104
- MEF1 (Mef1p): involved in, IBA; IEA; ISA PMID:1935960
- tM(CAU)Q1 (tRNA-Met): involved in, IC PMID:9023104
- tR(ACG)Q2 (tRNA-Arg): involved in, IC PMID:9023104
- tW(UCA)Q (tRNA-Trp): involved in, IC PMID:9023104
- tA(UGC)Q (tRNA-Ala): involved in, IC PMID:9023104
- tQ(UUG)Q (tRNA-Gln): involved in, IC PMID:9023104
- tS(GCU)Q1 (tRNA-Ser): involved in, IC PMID:9023104
- tP(UGG)Q (tRNA-Pro): involved in, IC PMID:9023104
- tE(UUC)Q (tRNA-Glu): involved in, IC PMID:9023104
- tT(UAG)Q2 (tRNA-Thr): involved in, IMP PMID:375006
- MRX8 (translation initiation/elongation factor MRX8): involved in, IMP PMID:34432493
- tV(UAC)Q (tRNA-Val): involved in, IC PMID:9023104
- tI(GAU)Q (tRNA-Ile): involved in, IC PMID:9023104
- CDC65 (tRNA-Gln): involved in, IGI with TRP1 PMID:15706032
